Compound: ZILURGISERTIB
Species: Homo sapiens
Database: DGIdb

Targets (5):
- ACVR1 (activin A receptor type 1): inhibitor; GuideToPharmacology
- ACVRL1 (activin A receptor like type 1): inhibitor; GuideToPharmacology
- BMPR1A (bone morphogenetic protein receptor type 1A): inhibitor; GuideToPharmacology
- BMPR1B (bone morphogenetic protein receptor type 1B): inhibitor; GuideToPharmacology
- TGFBR1 (transforming growth factor beta receptor 1): inhibitor; GuideToPharmacology
